nucleosome organization
Drosophila melanogaster, Gene Ontology annotations

A process that is carried out at the cellular level which results in the assembly, arrangement of constituent parts, or disassembly of one or more nucleosomes.

Identifier: GO:0034728
Synonyms: nucleosome organisation
Parent terms: is a chromatin remodeling; is a protein-DNA complex organization
Child terms with annotated genes: nucleosome assembly (98)
Aspect: biological process
Evidence codes: IBA biological aspect of ancestor; IDA direct assay; IEA electronic annotation; IMP mutant phenotype

Genes annotated directly (14):
- Caf1-180 (Chromatin assembly factor 1, p180 subunit): involved in, IMP PMID:19066929
- Caf1-55 (Chromatin assembly factor 1, p55 subunit): involved in, IDA PMID:10399912
- Chd1 (Chromodomain-helicase-DNA-binding protein 1): involved in, IBA
- Chd3 (Chd3): involved in, IDA PMID:18250149; IEA
- dre4 (dre4): involved in, IDA PMID:12815073; IEA
- E(bx) (Enhancer of bithorax): involved in, IDA PMID:10399912
- Iswi (Imitation SWI): involved in, IDA PMID:10399912; IDA PMID:9252192
- kis (kismet): involved in, IEA
- Mi-2 (Mi-2): involved in, IDA PMID:12006495; IDA PMID:16223721; IDA PMID:18250149; IEA
- Nurf-38 (Nucleosome remodeling factor - 38kD): involved in, IDA PMID:10399912
- Spt6 (Spt6): involved in, IBA
- Ssrp (Structure specific recognition protein): involved in, IDA PMID:12815073
- Trl (Trithorax-like): involved in, IMP PMID:27468311; IDA PMID:8107823
- zld (zelda): involved in, IDA PMID:26335633

Complexes and other annotated entities (1):
- FACT complex: involved in, IDA PMID:12815073

Further genes annotated to more specific terms (97):
- His3:CG33833 (histone H3)
- CG5815 (uncharacterized protein)
- His1:CG33864 (histone H1)
- Caf1-105 (Chromatin assembly factor 1, p105 subunit)
- His2A:CG33865 (histone H2A)
- His2A:CG33817 (histone H2A)
- His4:CG33883 (histone H4)
- His2A:CG33820 (histone H2A)
- His2A:CG33823 (histone H2A)
- His3:CG33863 (histone H3)
- CG3708 (uncharacterized protein)
- His1:CG33849 (histone H1)
- His2A:CG33808 (histone H2A)
- His3:CG33809 (histone H3)
- His4:CG33903 (histone H4)
- His3:CG31613 (histone H3)
- BigH1 (Histone H1 variant BigH1)
- His3:CG33821 (histone H3)
- His3:CG33854 (histone H3)
- Set (Set)
- His3:CG33866 (histone H3)
- His1:CG33801 (histone H1)
- His1:CG33828 (histone H1)
- enok (enoki mushroom)
- His3:CG33824 (histone H3)
- His1:CG33804 (histone H1)
- His4:CG33909 (histone H4)
- His1:CG33822 (histone H1)
- His3:CG33851 (histone H3)
- His3:CG33839 (histone H3)
- His4:CG33889 (histone H4)
- His4:CG33869 (histone H4)
- His1:CG31617 (histone H1)
- His1:CG33813 (histone H1)
- Df31 (Decondensation factor 31)
- His2A:CG33841 (histone H2A)
- His3:CG33803 (histone H3)
- His2A:CG33832 (histone H2A)
- His2A:CG33826 (histone H2A)
- His1:CG33819 (histone H1)
- His3:CG33845 (histone H3)
- His1:CG33810 (histone H1)
- His2A:CG33814 (histone H2A)
- His1:CG33816 (histone H1)
- His1:CG33861 (histone H1)
- His4:CG33893 (histone H4)
- His3:CG33818 (histone H3)
- His1:CG33840 (histone H1)
- His1:CG33852 (histone H1)
- His4:CG33895 (histone H4)
- His4:CG33877 (histone H4)
- His1:CG33843 (histone H1)
- P32 (P32)
- His1:CG33855 (histone H1)
- His3:CG33857 (histone H3)
- His3:CG33806 (histone H3)
- His4:CG33907 (histone H4)
- His2A:CG33838 (histone H2A)
- His3:CG33860 (histone H3)
- His1:CG33834 (histone H1)
- His2A:CG33862 (histone H2A)
- His4:CG33873 (histone H4)
- His3:CG33842 (histone H3)
- His4:CG33897 (histone H4)
- His4:CG33879 (histone H4)
- mil (milkah)
- His4:CG33871 (histone H4)
- Nap1 (Nucleosome assembly protein 1)
- His4:CG33905 (histone H4)
- His2A:CG33829 (histone H2A)
- His2A:CG33847 (histone H2A)
- His3:CG33848 (histone H3)
- His2A:CG33850 (histone H2A)
- His1:CG33807 (histone H1)
- His2A:CG33835 (histone H2A)
- His3:CG33812 (histone H3)
- His4:CG33885 (histone H4)
- His3:CG33836 (histone H3)
- His2A:CG33844 (histone H2A)
- His4:CG31611 (histone H4)
- His1:CG33846 (histone H1)
- His3.3A (Histone H3.3A)
- His4:CG33881 (histone H4)
- His3:CG33815 (histone H3)
- His4:CG33891 (histone H4)
- His1:CG33825 (histone H1)
- His3:CG33830 (histone H3)
- His1:CG33831 (histone H1)
- His4:CG33887 (histone H4)
- His2A:CG31618 (histone H2A)
- His4:CG33899 (histone H4)
- His4r (Histone H4 replacement)
- His1:CG33858 (histone H1)
- His4:CG33875 (histone H4)
- His3:CG33827 (histone H3)
- His4:CG33901 (histone H4)
- His1:CG33837 (histone H1)
